# pallor

Organism: Mus musculus
Source: Mouse Genome Informatics, Mammalian Phenotype annotations of single-gene genotypes

an unnatural paleness to the skin, generally attributable to anemia

Genes whose perturbation gives this phenotype (237):
- Abcb10: Abcb10<tm1.2Tafu>/Abcb10<tm1.2Tafu> PMID:24421385
- Actg1: Actg1<tm1.1(KOMP)Vlcg>/Actg1<tm1.1(KOMP)Vlcg>
- Adamts3: Adamts3<tm1.2Itl>/Adamts3<tm1.2Itl> PMID:26446156
- Adar: Adar<tm1b(EUCOMM)Wtsi>/Adar<tm1b(EUCOMM)Wtsi>
- Ago2: Ago2<tm3.1Ghan>/Ago2<tm3.1Ghan> PMID:20424607
- Aip: Aip<tm1Bra>/Aip<tm1Bra> PMID:17916558
- Akt1: Akt1<tm1Hem>/Akt1<tm1Hem> PMID:12783884
- Alas2: Alas2<tm1Mym>/Y PMID:10562540
- Anapc15: Anapc15<tm1.1(KOMP)Vlcg>/Anapc15<tm1.1(KOMP)Vlcg>
- anem: anem/anem PMID:16972005
- Ank1 (ankyrin 1, erythroid): Ank1<M1Wlst>/Ank1<M1Wlst> PMID:21193012
- Ankmy2: Ankmy2<em1(IMPC)Bay>/Ankmy2<+>
- Aph1a: Aph1a<tm1b(KOMP)Mbp>/Aph1a<tm1b(KOMP)Mbp>
- Arap3: Arap3<tm1.2Sve>/Arap3<tm1.2Sve> PMID:20978237; Arap3<tm2.1Sve>/Arap3<tm2.1Sve> PMID:20978237
- Arid3a: Arid3a<tm1Pwt>/Arid3a<tm1Pwt> PMID:21199920
- Ate1: Ate1<tm1Avar>/Ate1<tm1Avar> PMID:12098698; Ate1<tm1Akas>/Ate1<tm1Akas> PMID:18948421
- Atp13a1: Atp13a1<em1(IMPC)Tcp>/Atp13a1<em1(IMPC)Tcp>
- Atp23: Atp23<em1Cya>/Atp23<em1Cya> PMID:35682694
- Birc6: Birc6<tm1Sjen>/Birc6<tm1Sjen> PMID:15485903
- Blm: Blm<tm3Ches>/Blm<tm3Ches> PMID:14642567
- Bltp1: Bltp1<tm1b(EUCOMM)Hmgu>/Bltp1<tm1b(EUCOMM)Hmgu>
- Brd1: Brd1<tm1Hko>/Brd1<tm1Hko> PMID:21753189
- Cbfb: Cbfb<tm1Tok>/Cbfb<tm1Tok> PMID:8901586
- Ccbe1 (collagen and calcium binding EGF domains 1): Ccbe1<tm1Mlkn>/Ccbe1<tm1Mlkn> PMID:23426945
- Cdc42bpb: Cdc42bpb<em1(IMPC)J>/Cdc42bpb<em1(IMPC)J>
- Cdh1 (cadherin 1): Cdh1<tm1.1Mpst>/Cdh1<tm1.1Mpst> PMID:20652949
- Cdh5: Cdh5<tm1Hub>/Cdh5<tm1Hub> PMID:10207135
- Cep55: Cep55<tm1a(EUCOMM)Hmgu>/Cep55<tm1a(EUCOMM)Hmgu> PMID:32269212
- Chchd1: Chchd1<tm1.1(KOMP)Vlcg>/Chchd1<tm1.1(KOMP)Vlcg>
- Chd2: Chd2<Gt(RRBO46)Byg>/Chd2<Gt(RRBO46)Byg> PMID:18386809
- Coa5 (cytochrome C oxidase assembly factor 5): Coa5<tm1b(KOMP)Wtsi>/Coa5<+>
- Col5a2: Col5a2<tm1.2Dgr>/Col5a2<tm1.2Dgr> PMID:25987251
- Cox5b: Cox5b<tm2b(EUCOMM)Hmgu>/Cox5b<tm2b(EUCOMM)Hmgu>
- Cox7c: Cox7c<tm1b(KOMP)Mbp>/Cox7c<tm1b(KOMP)Mbp>
- Cpd: Cpd<em1(IMPC)J>/Cpd<em1(IMPC)J>
- Crebbp: Crebbp<Gt(U-San)112Imeg>/Crebbp<Gt(U-San)112Imeg> PMID:10216070; Crebbp<tm1Sis>/Crebbp<tm1Sis> PMID:10906457
- Crkl: Crkl<tm1Imo>/Crkl<tm1Imo> PMID:11242111
- Cul4b: Cul4b<tm1.1Yxg>/Cul4b<+> PMID:22606329
- Cul5: Cul5<tm1.1(KOMP)Vlcg>/Cul5<tm1.1(KOMP)Vlcg>
- Cyp21a1: Cyp21a1<em1(IMPC)Tcp>/Cyp21a1<em1(IMPC)Tcp>
- Dbt: Dbt<tm1Geh>/Dbt<tm1Geh> PMID:16579849
- Ddrgk1: Ddrgk1<tm1b(EUCOMM)Hmgu>/Ddrgk1<tm1b(EUCOMM)Hmgu> PMID:26544067
- Dhfr: Dhfr<orana>/Dhfr<orana> PMID:26830229
- Diaph3: Diaph3<tm1b(KOMP)Mbp>/Diaph3<tm1b(KOMP)Mbp>
- Dpf2 (double PHD fingers 2): Dpf2<tm1b(EUCOMM)Hmgu>/Dpf2<tm1b(EUCOMM)Hmgu>
- E2f4: E2f4<tm1Lees>/E2f4<tm1Lees> PMID:10983976
- Edaradd: Edaradd<cr>/Edaradd<cr> PMID:133823
- Eif4b: Eif4b<tm1.2Smoc>/Eif4b<tm1.2Smoc> PMID:34566982
- Eif4enif1: Eif4enif1<em1(IMPC)Tcp>/Eif4enif1<em1(IMPC)Tcp>
- Eloa: Eloa<tm1Aso>/Eloa<tm1Aso> PMID:17170753
- Elp1: Elp1<tm1Id>/Elp1<tm1Id> PMID:22046433; Elp1<tm1.1Id>/Elp1<tm1.1Id> PMID:22046433
- Ern1: Ern1<tm1Rjk>/Ern1<tm1Rjk> PMID:15690081
- Exoc6: Exoc6<tm1b(EUCOMM)Wtsi>/Exoc6<tm1b(EUCOMM)Wtsi>
- f: f/f
- F2: F2<tm1Jes>/F2<tm1Jes> PMID:9636196
- F3: F3<tm1Dco>/F3<tm1Dco> PMID:8779717; F3<tm1Jld>/F3<tm1Jld> PMID:8692802; F3<tm1Gjb>/F3<tm1Gjb> PMID:8781413
- F5: F5<tm2Dgi>/F5<tm2Dgi> PMID:11110695
- Fbxo45: Fbxo45<tm1Kei>/Fbxo45<tm1Kei> PMID:19398581
- Fbxw7: Fbxw7<tm1Kin>/Fbxw7<tm1Kin> PMID:14672936
- Fermt3: Fermt3<tm1Ref>/Fermt3<tm1Ref> PMID:18662549
- Fgf9: Fgf9<tm1.2Fwan>/Fgf9<tm1.2Fwan> PMID:16496342
- Fkbp1a: Fkbp1a<tm1Zuk>/Fkbp1a<tm1Zuk> PMID:9461216
- Fshr (follicle stimulating hormone receptor): Fshr<tm1Saco>/Fshr<tm1Saco> PMID:11459817
- Fst: Fst<tm1Zuk>/Fst<tm1Zuk> PMID:7885475
- Fubp1: Fubp1<tm1.1Dlev>/Fubp1<tm1.1Dlev> PMID:26774856
- Gata1 (GATA binding protein 1): Gata1<tm5(GATA3)Sho>/Y PMID:9576834; Gata1<tm5(GATA3)Sho>/Gata1<+> PMID:9576834
- Gata4: Gata4<tm1Sho>/Gata4<tm1Sho> PMID:11297508
- Gfi1b: Gfi1b<tm1Sho>/Gfi1b<tm1Sho> PMID:11825872
- Ggnbp2: Ggnbp2<Gt(IST12476F10)Tigm>/Ggnbp2<Gt(IST12476F10)Tigm> PMID:26764350
- Gjb3: Gjb3<tm1.1(KOMP)Vlcg>/Gjb3<tm1.1(KOMP)Vlcg>
- Glmn: Glmn<em1(IMPC)Bay>/Glmn<em1(IMPC)Bay>
- Gna13: Gna13<tm1Soff>/Gna13<tm1Soff> PMID:15919816
- Grk2: Grk2<tm1Mca>/Grk2<tm1Mca> PMID:8917529
- Gsc: Gsc<tm1Bhr>/Gsc<tm1Bhr> PMID:7555726
- Gskip: Gskip<tm1.2Ekn>/Gskip<tm1.2Ekn> PMID:26582204
- Gt(ROSA)26Sor: Gt(ROSA)26Sor<tm1(RNAi:Bmpr2)Dliu>/Gt(ROSA)26Sor<+> PMID:17496203
- Gtf2ird1: Gtf2ird1<Gt(XE465)Byg>/Gtf2ird1<Gt(XE465)Byg> PMID:19109438
- Hap1: Hap1<tm1Hay>/Hap1<tm1Hay> PMID:11971876
- Hba: Hba<tm1Ney>/Hba<tm1Ney> PMID:12920035; Rhbdf1/Hba<tm2Ajhs>/Rhbdf1/Hba<tm2Ajhs> PMID:17218265
- Hbb: Hbb<tm1Unc>/Hbb<tm1Unc> PMID:8475058; Hbb<tm2Unc>/Hbb<tm2Unc> PMID:9490703
- Hbb-b1: Hbb-b1<MommeD7>/Hbb-b1<MommeD7> PMID:19099580; Hbb-b1<Rbc13>/Hbb-b1<Rbc13> PMID:23040355; Hbb-b1<Rbc13>/Hbb-b1<MommeD7> PMID:23040355
- Hk1: Hk1<dea>/Hk1<dea> PMID:11783948
- Hlx: Hlx<tm1Rph>/Hlx<tm1Rph> PMID:16854219
- Hoxb4: Hoxb4<tm1Nrm>/Hoxb4<tm1Nrm> PMID:11518511
- Hspa5: Hspa5<tm1Aoe>/Hspa5<tm1Aoe> PMID:17464327
- Icmt: Icmt<tm1Hzo>/Icmt<tm1Hzo> PMID:12105862
- Ikzf1: Ikzf1<plstc>/Ikzf1<plstc> PMID:12871645
- Ilk: Ilk<tm8.1Ref>/Ilk<tm8.1Ref> PMID:19829382; Ilk<tm9.1Ref>/Ilk<tm9.1Ref> PMID:19829382
- Inpp5a: Inpp5a<em1(IMPC)Tcp>/Inpp5a<em1(IMPC)Tcp>
- Itgb1: Itgb1<tm2Son>/Itgb1<tm2Son> PMID:12620989
- Jag1: Jag1<Ndr>/Jag1<Ndr> PMID:20720151
- Jak2: Jak2<tm2.1Kpf>/Jak2<tm2.1Kpf> PMID:24169825
- Jmjd6: Jmjd6<tm1Gbf>/Jmjd6<tm1Gbf> PMID:15345036
- Jup: Jup<tm1Ruiz>/Jup<tm1Ruiz> PMID:8858175
- Kat6a: Kat6a<tm1Iki>/Kat6a<tm1Iki> PMID:16702405
- Katnal1: Katnal1<em1(IMPC)Tcp>/Katnal1<em1(IMPC)Tcp>
- Kit: Kit<tm1Alf>/Kit<tm1Alf> PMID:8898216; Kit<W-28H>/Kit<W-28H>; Kit<W-3Bao>/Kit<W-3Bao> PMID:20536544
- Kitl: Kitl<Sl>/Kitl<Sl>; Kitl<Sl>/Kitl<+>; Kitl<Sl-20J>/Kitl<Sl-20J> PMID:12881302; 1 more
- Klf1: Klf1<Nan>/Klf1<+> PMID:19409822
- Klf6: Klf6<tm1Fdmn>/Klf6<tm1Fdmn> PMID:16234353
- Kras: Kras<tm4.1Tyj>/Kras<+> PMID:15093544; Kras<tm1Tyj>/Kras<tm1Tyj> PMID:9334313
- Krit1: Krit1<tm1.1(KOMP)Vlcg>/Krit1<tm1.1(KOMP)Vlcg>
- Krt9: Krt9<tm1(KOMP)Vlcg>/Krt9<tm1(KOMP)Vlcg> PMID:23962810
- Lama4: Lama4<tm1Ktry>/Lama4<tm1Ktry> PMID:11809810
- Lhx2: Lhx2<tm1Dra>/Lhx2<tm1Dra> PMID:9247336
- Lig1: Lig1<tm1Dwm>/Lig1<tm1Dwm> PMID:8696349
- Lipt1: Lipt1<em1Utsw>/Lipt1<em1Utsw> PMID:31042466
- Lipt2: Lipt2<em1(IMPC)Bay>/Lipt2<em1(IMPC)Bay>
- Lmf1: Lmf1<cld>/Lmf1<cld> PMID:6857276
- Lmo2: Lmo2<tm1Thr>/Lmo2<tm1Thr> PMID:8033210
- Lmo4: Lmo4<tm1Thr>/Lmo4<tm2Thr> PMID:14966285
- Lpl: Lpl<tm1Bres>/Lpl<tm1Bres> PMID:8675619
- Lsr: Lsr<tm1Mdar>/Lsr<tm1Mdar> PMID:15265030
- Ly6e: Ly6e<em1(IMPC)Bay>/Ly6e<em1(IMPC)Bay>
- Maea: Maea<Gt(XG702)Byg>/Maea<Gt(XG702)Byg> PMID:16707498
- Map2k4: Map2k4<tm1Lizon>/Map2k4<tm1Lizon> PMID:9618507
- Mapk14: Mapk14<tm1Mka>/Mapk14<tm1Mka> PMID:10943842; Mapk14<tm1Nbr>/Mapk14<tm1Nbr> PMID:10949032
- Mapk7: Mapk7<tm1Wnt>/Mapk7<tm1Wnt> PMID:12221099
- Mcm3: Mcm3<tm1.1Geno>/Mcm3<tm1.1Geno> PMID:26456157
- Mdm4: Mdm4<Gt(VICTR20)7Lex>/Mdm4<Gt(VICTR20)7Lex> PMID:12101245
- Mecr: Mecr<tm1a(EUCOMM)Wtsi>/Mecr<tm1a(EUCOMM)Wtsi> PMID:28369354; Mecr<tm1d(EUCOMM)Wtsi>/Mecr<tm1d(EUCOMM)Wtsi> PMID:28369354; Mecr<tm1.1(fabI)Akast>/Mecr<tm1.1(fabI)Akast> PMID:28369354
- Med1: Med1<tm3b(EUCOMM)Wtsi>/Med1<tm3b(EUCOMM)Wtsi>
- Med31: Med31<l11Jus15>/Med31<l11Jus15> PMID:20347762
- Meis1: Meis1<tm1Mtor>/Meis1<tm1Mtor> PMID:15882575; Meis1<tm2.1Mtor>/Meis1<tm2.1Mtor> PMID:25363539; Meis1<tm3.1(cre/ERT2)Mtor>/Meis1<tm3.1(cre/ERT2)Mtor> PMID:25363539; 1 more
- Mgat1: Mgat1<tm1Pst>/Mgat1<tm1Pst> PMID:8290590
- Mmachc: Mmachc<tm1.1(NCOM)Mfgc>/Mmachc<tm1.1(NCOM)Mfgc>
- Morf4l1: Morf4l1<tm1Kto>/Morf4l1<tm1Kto> PMID:15798182
- Mthfd2: Mthfd2<tm1b(EUCOMM)Wtsi>/Mthfd2<tm1b(EUCOMM)Wtsi>
- Myb: Myb<tm1Ssp>/Myb<tm1Ssp> PMID:1709592; Myb<tm1b(KOMP)Wtsi>/Myb<tm1b(KOMP)Wtsi>
- Myh11: Myh11<tm1Bdr>/Myh11<tm1Bdr> PMID:10854329
- Myo18a: Myo18a<tm1b(KOMP)Wtsi>/Myo18a<tm1b(KOMP)Wtsi>
- Ncoa6: Ncoa6<tm1.1Jkr>/Ncoa6<tm1.1Jkr> PMID:12446700
- Ncor1: Ncor1<tm1Rsd>/Ncor1<tm1Rsd> PMID:11030619
- Nf1: Nf1<tm1Tyj>/Nf1<tm1Tyj> PMID:7920653
- Nfatc1: Nfatc1<tm1Glm>/Nfatc1<tm1Glm> PMID:9515964
- Nfe2 (nuclear factor, erythroid derived 2): Nfe2<tm1Sho>/Nfe2<tm1Sho> PMID:7774011
- Nfe2l1: Nfe2l1<tm1Ywk>/Nfe2l1<tm1Ywk> PMID:9501099
- Npm1: Npm1<tm1Ppp>/Npm1<tm1Ppp> PMID:16007073; Npm1<tm2Ppp>/Npm1<tm2Ppp> PMID:16007073
- Nprl3 (nitrogen permease regulator-like 3): Nprl3<tm1.1Drhi>/Nprl3<tm1.1Drhi> PMID:22538705
- Nsdhl: Nsdhl<Bpa-1H>/Y PMID:15639195; Nsdhl<Bpa-8H>/Y PMID:15639195; Nsdhl<Str-1H>/Y PMID:15639195
- P4ha1: P4ha1<tm1Jomy>/P4ha1<tm1Jomy> PMID:17135260
- Pak4: Pak4<tm1Amin>/Pak4<tm1Amin> PMID:19464366
- Paxip1: Paxip1<L5Jcs36>/Paxip1<L5Jcs36> PMID:18710940
- Pbx1: Pbx1<tm1Mlc>/Pbx1<tm1Mlc> PMID:11566859; Pbx1<tm1.1Febe>/Pbx1<tm1.1Febe> PMID:17082260
- Pck1: Pck1<tm1.2Mgn>/Pck1<tm1.2Mgn> PMID:10938127
- Pdcd10: Pdcd10<tm1.1Wami>/Pdcd10<tm1.1Wami> PMID:20371769
- Pdgfrb: Pdgfrb<tm1Sor>/Pdgfrb<tm1Sor> PMID:7958864; Pdgfrb<tm2Sor>/Pdgfrb<tm2Sor> PMID:7958864
- Pds5b: Pds5b<tm1Jmi>/Pds5b<tm1Jmi> PMID:17652350
- Piezo1: Piezo1<tm1b(KOMP)Wtsi>/Piezo1<tm1b(KOMP)Wtsi>
- Pigq: Pigq<tm2b(EUCOMM)Wtsi>/Pigq<tm2b(EUCOMM)Wtsi>
- Pinx1: Pinx1<tm1.1Kplu>/Pinx1<tm1.1Kplu> PMID:21436583
- Pkd1: Pkd1<tm1Som>/Pkd1<tm1Som> PMID:12140187
- Pkmyt1: Pkmyt1<em1(IMPC)J>/Pkmyt1<em1(IMPC)J>
- Pknox1: Pknox1<Gt(OST71835)Lex>/Pknox1<Gt(OST71835)Lex> PMID:16847320
- Plk2: Plk2<tm1Rle>/Plk2<tm1Rle> PMID:12972611
- Plvap: Plvap<tm1e(EUCOMM)Hmgu>/Plvap<tm1e(EUCOMM)Hmgu> PMID:22782339
- Pnpla6: Pnpla6<tm1Mos>/Pnpla6<tm1Mos> PMID:14749382
- Polb: Polb<tm1Koy>/Polb<tm1Koy> PMID:10716939
- Pou2f1: Pou2f1<tm1Shrp>/Pou2f1<tm1Shrp> PMID:14729950
- Ppp1r15b: Ppp1r15b<tm1Dron>/Ppp1r15b<tm1Dron> PMID:19181853
- Ppp2r5c: Ppp2r5c<Gt(XP0444)Wtsi>/Ppp2r5c<Gt(XP0444)Wtsi> PMID:24425002
- Prdm6: Prdm6<tm1.2Jrld>/Prdm6<tm1.2Jrld> PMID:24278461
- Prkdc: Prkdc<tm1.1Bpcc>/Prkdc<tm1.1Bpcc> PMID:21482716
- Pros1: Pros1<tm1.1Ansc>/Pros1<tm1.1Ansc> PMID:19567881
- Psph: Psph<tm1.1(KOMP)Vlcg>/Psph<tm1.1(KOMP)Vlcg>
- Ptger4: Ptger4<tm1Sna>/Ptger4<tm1Sna> PMID:9600059
- Ptprb (protein tyrosine phosphatase receptor type B): Ptprb<tm1Dgen>/Ptprb<tm1Dgen> PMID:16514057
- Rad9a: Rad9a<tm1.1(KOMP)Wtsi>/Rad9a<tm1.1(KOMP)Wtsi>
- Raf1: Raf1<tm1Bacc>/Raf1<tm1Bacc> PMID:11296228
- Rasa3: Rasa3<scat>/Rasa3<scat> PMID:22773809
- Rasip1: Rasip1<tm1.1Wye>/Rasip1<tm1.1Wye> PMID:23886837
- Rb1: Rb1<tm1Tyj>/Rb1<tm1Tyj> PMID:16449662; Rb1<tm1Dwg>/Rb1<tm1Dwg> PMID:16449662; Rb1<tm1Dwg>/Rb1<tm1Tyj> PMID:16449662
- Rb1cc1: Rb1cc1<tm1.2Guan>/Rb1cc1<tm1.2Guan> PMID:17015619
- Rhbdf1 (rhomboid 5 homolog 1): Rhbdf1/Hba<tm2Ajhs>/Rhbdf1/Hba<tm2Ajhs> PMID:17218265
- Rpl5: Rpl5<Skax23-Jus>/Rpl5<+> PMID:34464976
- Rsu1: Rsu1<em1(IMPC)J>/Rsu1<em1(IMPC)J>
- Runx1t1 (RUNX1 translocation partner 1): Runx1t1<tm1Fc>/Runx1t1<tm1Fc> PMID:11463846
- Rxra: Rxra<tm2Ipc>/Rxra<tm4.1Ipc> PMID:11171393; Rxra<tm4.1Ipc>/Rxra<tm4.1Ipc> PMID:11171393
- Samd1: Samd1<tm1Pfi>/Samd1<tm1Pfi> PMID:36810619
- Scg5: Scg5<tm1Led>/Scg5<tm1Led> PMID:10089884
- Scnn1g: Scnn1g<tm1Bhk>/Scnn1g<tm1Bhk> PMID:9788978
- Senp1: Senp1<Gt(XG001)Byg>/Senp1<Gt(XG001)Byg> PMID:17981124
- Shmt2: Shmt2<em1(IMPC)Bay>/Shmt2<em1(IMPC)Bay>
- Slc11a2: Slc11a2<tm1Nca>/Slc11a2<tm1Nca> PMID:15849611
- Slc13a4: Slc13a4<tm1a(EUCOMM)Wtsi>/Slc13a4<tm1a(EUCOMM)Wtsi> PMID:26292834
- Slc19a1: Slc19a1<tm1Gold>/Slc19a1<tm1Gold> PMID:11266438
- Slc20a1: Slc20a1<tm1Lbek>/Slc20a1<tm1Lbek> PMID:20161774
- Slc25a1: Slc25a1<tm1b(EUCOMM)Wtsi>/Slc25a1<tm1b(EUCOMM)Wtsi>
- Slc25a37: Slc25a37<tm1.2Kapl>/Slc25a37<tm1.2Kapl> PMID:21310927
- Slc40a1: Slc40a1<Pcm>/Slc40a1<Pcm> PMID:15342464
- Slc4a1: Slc4a1<tm1Llp>/Slc4a1<tm1Llp> PMID:8808627; Slc4a1<tm1Ahc>/Slc4a1<tm1Ahc> PMID:8841202; Slc4a1<wan>/Slc4a1<wan>; 2 more
- Slc4a4 (solute carrier family 4 (anion exchanger), member 4): Slc4a4<tm1Ges>/Slc4a4<tm1Ges> PMID:17192275
- Smad7: Smad7<tm1.1Shou>/Smad7<tm1.1Shou> PMID:18952608
- Snx3: Snx3<tm1.1(KOMP)Vlcg>/Snx3<tm1.1(KOMP)Vlcg>
- Sod2: Sod2<tm1Leb>/Sod2<tm1Leb> PMID:8790408; Sod2<tm1Cje>/Sod2<tm1Cje> PMID:7493016
- Spta1: Spta1<sph>/Spta1<sph> PMID:14451913; Spta1<sph-2Bc>/Spta1<sph-2Bc> PMID:6841965; Spta1<ihj>/Spta1<ihj>
- Srsf5: Srsf5<em1Nju>/Srsf5<em1Nju> PMID:34622152
- St14: St14<tm1.1(KOMP)Vlcg>/St14<tm1.1(KOMP)Vlcg>
- Stxbp5l: Stxbp5l<tm1.1Aljg>/Stxbp5l<tm1.1Aljg> PMID:24744148
- Sufu: Sufu<tm1b(KOMP)Wtsi>/Sufu<tm1b(KOMP)Wtsi>
- Syna (syncytin a): Syna<tm1.1Ics>/Syna<tm1.1Ics> PMID:19564597
- Tab2 (TGF-beta activated kinase 1/MAP3K7 binding protein 2): Tab2<tm1Aki>/Tab2<tm1Aki> PMID:12556483
- Tal1: Tal1<tm1Sho>/Tal1<tm1Sho> PMID:7830794; Tal1<tm1Wehi>/Tal1<tm1Wehi> PMID:7624372
- Tbk1: Tbk1<tm1Yeh>/Tbk1<tm1Yeh> PMID:10990461
- Tcf21: Tcf21<tm1Eno>/Tcf21<tm1Eno> PMID:10944221; Tcf21<tm2Eno>/Tcf21<tm2Eno> PMID:10944221
- Tfpi: Tfpi<tm1Gjb>/Tfpi<tm1Gjb> PMID:9819035
- Tfrc: Tfrc<tm1Nca>/Tfrc<tm1Nca> PMID:10192390
- Tll1: Tll1<tm1Dgr>/Tll1<tm1Dgr> PMID:10331975
- Tmcc2: Tmcc2<em1Tar>/Tmcc2<em1Tar> PMID:35563652
- Tmem209: Tmem209<em1(IMPC)Tcp>/Tmem209<em1(IMPC)Tcp>
- Tmod3: Tmod3<Gt(RRF004)Byg>/Tmod3<Gt(RRF004)Byg> PMID:24159174
- Tmprss6: Tmprss6<tm1Otin>/Tmprss6<tm1Otin> PMID:18523150
- Tnip1: Tnip1<tm1.1Ama>/Tnip1<tm1.1Ama> PMID:19060883
- Tnrc6a: Tnrc6a<Gt(XE786)Byg>/Tnrc6a<Gt(XE786)Byg> PMID:22187428
- Tph1: Tph1<tm1Mlt>/Tph1<tm1Mlt> PMID:14597720
- Trf: Trf<em1(IMPC)J>/Trf<em1(IMPC)J>
- Trim71: Trim71<Gt(XA144)Byg>/Trim71<Gt(XA144)Byg> PMID:19098426
- Trp53: Trp53<tm2Wahl>/Trp53<tm2Wahl> PMID:21724834
- Tsc1 (TSC complex subunit 1): Tsc1<tm1.1Djk>/Tsc1<tm1.1Djk> PMID:11875047
- Tsc2 (TSC complex subunit 2): Tsc2<tm1Mjg>/Tsc2<tm1Mjg> PMID:17245776
- tsl: tsl/tsl
- Ttc7: Ttc7<hea>/Ttc7<hea> PMID:15155459; Ttc7<fsn>/Ttc7<fsn>; Ttc7<fsn-Jic>/Ttc7<fsn-Jic> PMID:16093647
- Tulp3: Tulp3<tm1Jng>/Tulp3<tm1Jng> PMID:11406614
- Ubn2: Ubn2<em1(IMPC)Tcp>/Ubn2<em1(IMPC)Tcp>
- Ubp1: Ubp1<tm1b(KOMP)Mbp>/Ubp1<tm1b(KOMP)Mbp>
- Wdfy3: Wdfy3<Tn(pb-Act-RFP)1.1Zhu>/Wdfy3<Tn(pb-Act-RFP)1.1Zhu> PMID:30428088
- Xbp1: Xbp1<tm1Glm>/Xbp1<tm1Glm> PMID:10652269; Xbp1<tm1.2Geno>/Xbp1<tm1.2Geno> PMID:23529610
- Xirp2: Xirp2<tm1Jl>/Xirp2<tm1Jl> PMID:20360251
- Xpa: Xpa<tm1Hvs>/Xpa<tm1Hvs> PMID:7675086
- Ybx1 (Y box protein 1): Ybx1<tm1Ley>/Ybx1<tm1Ley> PMID:15899865
- Yy1: Yy1<tm1Yshi>/Yy1<tm2Yshi> PMID:16611997
- Zfp148: Zfp148<Gt(XB878)Byg>/Zfp148<Gt(XB878)Byg> PMID:18250154; Zfp148<Gt(XB878)Byg>/Zfp148<Gt(XB878)Byg> PMID:23405202
- Zfp36l2: Zfp36l2<tm2Pjb>/Zfp36l2<tm2Pjb> PMID:19633199
- Zfp91: Zfp91<em1(IMPC)Tcp>/Zfp91<em1(IMPC)Tcp>
- Zfpm1: Zfpm1<tm1Sho>/Zfpm1<tm1Sho> PMID:9553047; Zfpm1<tm2Sho>/Zfpm1<tm2Sho> PMID:9553047
- Zfpm2: Zfpm2<tm1Sho>/Zfpm2<tm1Sho> PMID:10892744
- Zmiz1: Zmiz1<tm1Zsu>/Zmiz1<tm1Zsu> PMID:17967885

Identifier: MP:0003717
Synonyms: pale skin; pallid
Parent terms: is a abnormal skin appearance
